# P granule organization

Organism: Xenopus tropicalis
Source: Gene Ontology annotations
Aspect: biological process
Evidence codes: IBA biological aspect of ancestor; ISS sequence or structural similarity

A process that is carried out at the cellular level which results in the assembly, arrangement of constituent parts, or disassembly of polar granules, cytoplasmic, non-membranous RNA/protein complex aggregates in the primordial germ cells of many higher eukaryotes.

Genes annotated directly (2):
- pld6 (phospholipase D family member 6): acts upstream of or within, ISS
- tdrd5 (tudor domain containing 5): acts upstream of or within, ISS

Genes annotated directly: involved in, IBA (4):
tdrd1, tdrd6, tdrd7, tdrkh

Identifier: GO:0030719
Synonyms: polar granule organisation; polar granule organization and biogenesis
Parent terms: is a organelle organization; part of germ plasm assembly
